Set: Fibrosing alveolitis
Species: Homo sapiens
Database: Enrichr library Rare Diseases AutoRIF Gene Lists
Set type: genes associated with a disease
Resource: https://amp.pharm.mssm.edu/geneshot/

Genes (112):
HMOX1, CRP, ASL, IL13, STAT6, FOXP3, ABCA3, KIT, TLE5, ATM, CXCL1, RHO, CD68, CXCL12, RELA, NFE2L2, TTPA, POLE, MUC1, ANG, ACTA2, NMS, GAL, MARCO, MIP,
EGF, ACE, NOX4, ICAM1, FOS, HMGB1, HP, HGF, LGALS3, POSTN, REN, GAN, TIMP1, RTEL1, THBS1, SRC, TGFB1, BAD, SMAD4, BID, CFTR, FGF2, BAX, CASP1, HLF,
HIF1A, KY, FEV, CD44, CD34, MMP2, COL1A1, MMP9, PTGS2, IL17C, STAT3, CD14, TNF, NPS, HEBP1, BCR, MSC, CCN2, TLR2, MCC, PTEN, CD4, SMAD7, EGFR, BLM,
MUC5AC, LPA, SFTPC, CXCL10, CALU, CCL2, UBC, CAD, CA2, KL, CXCR4, SMAD3, NLRP3, IL6, MALL, IL10, CCL4, MTOR, MPO, FAS, EPCAM, PVR, HAL, CASP3, AHR,
TERT, PDGFRB, SMAD2, MAL, LOX, TG, NTM, PAH, TLR4, MMP7, PARN, MUC5B
